congenital nystagmus
Homo sapiens, DISEASES (Jensen lab), knowledge channel; confidence from 1 to 5

A pathologic nystagmus, present at birth, characterized by involuntary, rhythmic eye movements; oscillations are usually horizontal in direction.

Identifier: DOID:9649
Synonyms: infantile nystagmus
Parent terms: is a physical disorder; is a Infant, Newborn, Diseases; is a pathologic nystagmus
Child terms with annotated genes: congenital nystagmus 1 (1)

Genes annotated directly (1):
- FRMD7 (FERM domain containing 7): confidence 5, MedlinePlus
